positive regulation of chaperone-mediated autophagy
Canis lupus familiaris, Gene Ontology annotations

Any process that activates or increases the frequency, rate or extent of chaperone-mediated protein folding.

Identifier: GO:1904716
Synonyms: up regulation of chaperone-mediated autophagy; up-regulation of chaperone-mediated autophagy; upregulation of chaperone-mediated autophagy
Parent terms: is a positive regulation of autophagy; is a positive regulation of protein catabolic process; is a regulation of chaperone-mediated autophagy
Regulates: positively regulates chaperone-mediated autophagy
Aspect: biological process
Evidence codes: IEA electronic annotation

Genes annotated directly (1):
- PLK3 (polo like kinase 3): involved in, IEA
